# PATU8902

Organism: Homo sapiens
Source: Harmonizome dataset CCLE Cell Line Gene CNV Profiles
Set type: cell line
Association: gene-cell line associations by copy number variation of gene across cell lines
Measurement: copy number variation by microarray

High copy number (614):
FKBP4, LOC574538, MIR5700, CEP83, RAD52, LINC00942, CACNA1C-AS4, SLC6A12, CEP83-DT, LINC00940, PLXNC1, IQSEC3, NINJ2, DCP1B, FOXM1, CACNA1C-AS1, FBXL14, NRIP2, LOC283440, CACNA1C-IT3, RHNO1, LOC100507424, B4GALNT3, ITFG2, MIR3649,
WNT5B, WNK1, KDM5A, MICU1, GPR15LG, GHITM, RGR, LRIT2, LRIT1, LINC00858, LINC00865, MIR346, CCDC77, FLJ37201, KIF20B, MIR107, PANK1, ADIPOR2, LRTM2, TMCC3, KCNA1, KCNA6, TULP3, KCNA5, ERC1,
RAD51AP1, FERRY3, GALNT8, NDUFA9, DYRK4, FGF6, AKAP3, OPN4, GLUD1, MMRN2, ADIRF, SNCG, UBE2N, LIPJ, CACNA2D4, RNLS, CDHR1, GRID1-AS1, SLC16A12, IFIT5, IFIT1B, IFIT1, LIPM, LIPF, LIPN,
LIPK, MRPL42, SOCS2-AS1, SOCS2, CRADD, MIR4678, KLLN, CFL1P1, MINPP1, TEAD4, OTOGL, ANKRD22, GLB1L3, CCSER2, FAM245A, CRACR2A, PRMT8, PARP11, TSPAN9, PPFIA2, FGF23, TIGAR, RMND5A, RNF103-CHMP3, WAPL,
BMPR1A, AGAP11, FAM25A, LDB3, PLAU, C10orf55, VCL, LINC01559, MIR4679-1, MIR4679-2, IFIT3, GRIN2B, IFIT2, FAS-AS1, FAS, ACTA2, LIPA, ATAD1, STAMBPL1, CH25H, MIR4699, ACSS3, CACNA1C, LOC643339, PAPSS2,
GRID1, TFRC, LGI2, SEPSECS, SEPSECS-DT, CCDC149, PI4K2B, SEL1L3, ATF7IP, DHX15, MIR573, PPARGC1A, ANAPC4, ZCCHC4, SLC34A2, MGST1, NUTM2A, SOD3, CCND2, GBA3, PLBD1, GUCY2C, H4C16, H2AJ, WBP11,
STRAP, NUDT4, LMO3, TANGO2, SKP1P2, C12orf60, SMCO3, ART4, DERA, EPS8, GLB1L2, RPA1, RERGL, RERG, MGP, PDE6H, ARHGDIB, ERP27, PTPRO, YARS2, FGD4, SNORD98, TET1, PDE4DIP, ADAM3A,
NUTM2D, KIFBP, DDX21, DDX50, MIR3974, PKP2, DNM1L, DDX12P, ALG10, LRRN1, DNA2, STS, SLC25A16, H3-5, CDKN1B, SLCO1B3, CCAR1, TSPAN14, SIRT1, HERC4, SLC6A13, MIR4676, HNRNPH3, PBLD, ATOH7,
RUFY2, LOC642846, RESF1, SYT10, ETFBKMT, AMN1, LINC00987, PZP2P, PZP, MIR613, GPR19, PRB3, TRNT1, CRBN, IL5RA, SRGN, GOLT1B, SPX, RECQL, BICD1, SH2D4B, STOX1, OIT3, PLA2G12B, PYROXD1,
VPS26A, DENND5B-AS1, ANXA7, CFAP70, DNAJC9-AS1, MRPS16, DNAJC9, MSS51, NUDT13, ECD, FAM149B1, P4HA1, CLEC6A, PHC1, M6PR, RIMKLB, KLRG1, CNTN4-AS2, A2M, A2M-AS1, LINC00612, SLC29A3, SLCO1B7, APOLD1, PLCZ1,
CAPZA3, SLCO1B1, DDX47, MIR614, LOC100506314, GPRC5D, HTR7P1, MYPN, CLEC1B, CD69, LOC374443, CLEC12A, KLRF2, CLEC2B, CLEC12B, KLRB1, KLRF1, CLEC2A, CLEC2D, CLECL1, DYDC1, DYDC2, MAT1A, PRB4, FAM234B,
IAPP, GSG1, MCU, BMS1P4, GLUD1P3, SUPV3L1, SLCO1A2, HK1, TACR2, KCNA4, LINC00941, HKDC1, CREBL2, LDHB, GYS2, DUSP16, PPP3CB, USP54, PRXL2A, POFUT4, SEC24C, CHCHD1, CLEC4D, CLEC4E, MFAP5,
AICDA, A2ML1, SLCO1C1, PDE3A, PRF1, TAS2R31, AEBP2, MAGOHB, COL13A1, KLRA1P, PRR4, PRH1, TAS2R9, TAS2R10, TAS2R19, RPL13AP20, HEBP1, KCNJ8, TAS2R50, TAS2R20, TAS2R13, OLR1, TAS2R14, PRH2, DNAJC12,
CLEC7A, CLEC1A, CLEC9A, GABARAPL1, CNTN4, ZSWIM8-AS1, ZSWIM8, NDST2, MYOZ1, AGAP5, SYNPO2L, IPO8, CAPRIN2, LOC100506393, TAS2R8, TAS2R7, LOC642361, DENND5B, CAMK2G, TMEM52B, CMAS, ABCC9, GPRC5A, KLRD1, KLRC1,
KLRC4, CHL1, CPA6, METTL15, FLJ13224, SINHCAF, EMP1, LRP6, PIK3C2G, LINC00857, LINC01252, PSAP, VSIR, TYSND1, AIFM2, SAR1A, MACROH2A2, YBX3, ST8SIA1, PCBD1, SGPL1, UNC5B-AS1, UNC5B, TMTC1, TMEM254-AS1,
TMEM254, TSPAN15, PLEKHA5, ANXA11, DDX11-AS1, DDX11, LOH12CR2, MANSC1, NEUROG3, FAM241B, SPOCK2, ZCCHC24, PPIF, ZMIZ1-AS1, PALD1, DNAJB12, C10orf105, NODAL, LRRC20, EIF4EBP2, CDH23, ANAPC16, TBATA, LINC01193, LINC00937,
KLHL42, ZNF705A, POU5F1P3, CLEC4A, MBL1P, SFTPD, LOC100288974, IFFO1, GAPDH, MRPL51, NCAPD2, SCARNA10, PLAC9, TNFRSF1A, PLEKHG6, BCL2L14, VAMP1, LRRC23, LAG3, PTMS, CD4, CHST3, ATN1, C12orf57, AP3M1,
MIR141, PTPN6, MIR200C, PHB2, SCARNA12, ENO2, C1R, C1RL-AS1, RBP5, C1RL, EMG1, C1S, LPCAT3, TAPBPL, CD27-AS1, CD27, LINC00856, NPFFR1, PPA1, DDIT4, ASCC1, SCNN1A, LTBR, CD9, PIANP,
C3AR1, FOXJ2, NECAP1, ETNK1, NANOGNB, NANOG, TSPAN11, CLEC4C, C2CD5, ING4, ACRBP, CHD4, SCARNA11, NOP2, LPAR5, ACSM4, COPS7A, GPR162, GNB3, P3H3, SPSB2, TPI1, USP5, CDCA3, DSTNP2,
CLSTN3, PEX5, ZMIZ1, DLG5-AS1, NTF3, OVCH1, ZNF503, ZNF503-AS2, ZNF503-AS1, RPS24, POLR3A, COMTD1, VDAC2, KCNMA1, DLG5, LOC439994, TRPM8, PTHLH, CD163, TAS2R30, CD163L1, ZNF384, GDF3, APOBEC1, DPPA3,
ZNF705B, MLF2, RPL13P5, C12orf71, KLRK1, KLRC4-KLRK1, MANSC4, MRPS35, REP15, CCDC91, DUSP29, DUSP13B, KAT6B, NF1P2, ERGIC2, FAR2, TAS2R42, SAMD8, BORCS5, ETV6, MED21, ANO2, PPFIBP1, TM7SF3, BHLHE41,
STYK1, BMAL2, MIR920, VWF, PUS3, HYLS1, DDX25, STT3A, PATE4, EI24, CHEK1, ACRV1, PATE1, FEZ1, PATE2, PATE3, INTS13, FGFR1OP2, MIR4682, NANOS1, SHLD2, PRLHR, OR8B4, PRDX3, CDON,
SFXN4, SNORA19, REXO2, MIR4681, STK38L, EIF3A, SSPN, NXPE4, NXPE1, ADK, FAM204A, RASSF8-AS1, RPUSD4, OR8D4, OR6X1, OR6T1, OR4D5, GSEC, SRPRA, SIRAL1, TIRAP, FOXRED1, OR6M1, TMEM225, DCPS,
OR10S1, OR8B3, OR8B2, SENCR, DENND10, MCMBP, FLI1, KCNJ1, CACUL1, OR8B8, SEC23IP, TP53AIP1, CASC2, MIR100, MIRLET7A2, RBM7, OR8D2, KCNJ5-AS1, RAB11FIP2, KCNJ5, TMEM218, HEPN1, HEPACAM, FAM66C, OR10G7,
OR10G9, OR10G8, OR10G4, NXPE2, TIAL1, RGS10, CCDC15, OR8G1, OR8G5, ARHGAP32, OR8D1, USP2-AS1, BARX2, KLRC3

Low copy number (817):
MBTD1, BICRA, EPHA5, CYB5A, CACHD1, UNC119B, MIR4700, MLEC, HNF1A, HNF1A-AS1, CENPF, RPRD1A, PRB1, CA12, VPS13D, ACADS, RBFOX3, PPAN-P2RY11, PPAN, CABP1, OASL, SPPL3, CDC45, CFAP299, SNAR-F,
ANGPTL6, MACROD2, CCDC7, BOK-AS1, MIR3156-3, PGAP1, ARHGEF35, C12orf43, LINC01547, KRTAP10-1, KRTAP10-3, TSPEAR-AS2, KRTAP10-2, LRRC3, LRRC3-DT, KRTAP10-6, KRTAP10-5, KRTAP10-4, KRTAP10-8, KRTAP12-1, KRTAP12-2, KRTAP10-9, KRTAP12-3, KRTAP10-11, KRTAP12-4,
CFAP410, KRTAP10-10, SUMO3, BPIFA3, MTHFD1L, POTED, GBE1, PKNOX1, NDUFV3, U2AF1, SLF1, PICSAR, LINC00163, ECE1, PFKL, AIRE, ICOSLG, GATD3, PWP2, UBE2G2, ODF4, TFF1, TMPRSS3, TFF2, RRP1,
CSTB, LOC284837, RRP1B, PDXK, CBS, ANKRD20A11P, SSR4P1, SLX9, ITGB2, ITGB2-AS1, DSCAM-AS1, POFUT2, LOC642852, DNMT3L, CRYAA, RSPH1, TFF3, AGPAT3, KRTAP10-7, WWOX, UMODL1-AS1, TRAPPC10, ZBTB21, ZNF295-AS1, LINC00323,
DSCAM-IT1, MIR3197, PLAC4, BACE2, TRPM2, KRTAP10-12, SIK1, GALNT13, LIPI, ARHGAP40, LINC00111, MX2, KRTAP19-8, RIPK4, LINC00313, LINC00189, STMND1, LAMC2, PTTG1IP, FCGR3A, DNM1P41, GOLGA6L5P, ZNRF4, SAFB2, GRIK1-AS1,
GALNTL6, KRTAP7-1, KRTAP21-3, KRTAP11-1, KRTAP21-2, KRTAP21-1, LINC00479, LINC00319, ADARB1, HSPA7, FCGR2C, SLC37A1, LTN1, HSD3BP4, FRMD6-AS1, LINC00113, SLC14A2, TINCR, MIR4747, MX1, KRTAP8-1, RWDD2B, MAP3K7CL, CCT8, USP16,
UHRF1, LINC00112, FCGR3B, BACH1, ZNF692, ZNF672, FSD1, TMIGD2, SHD, MPND, STAP2, PRB2, LRG1, PLIN4, PTPRS, CYYR1, ABCG1, MIR3124, PLIN3, TICAM1, DPP9, DPP9-AS1, ADAMTS1, CLDN17, KRTAP23-1,
MIR4327, KRTAP27-1, KRTAP13-2, KRTAP26-1, KRTAP13-1, KRTAP13-3, KRTAP20-2, KRTAP15-1, KRTAP13-4, KRTAP20-3, KRTAP6-3, KRTAP20-4, KRTAP20-1, KRTAP22-1, KRTAP22-2, KRTAP6-1, KRTAP6-2, TIPE1, MYDGF, EBI3, LINC00314, SEMA6B, HEMK2, LINC00161, SH3GL1,
GABPA, ATP5PF, MIR7-3, MIR7-3HG, FGF13, MIR4746, ANKRD24, CREB3L3, SIRT6, LINC00307, KRTAP25-1, KRTAP24-1, CLDN8, MIR155, LINC00515, SRD5A3-AS1, SRD5A3, SAFB, MIR4759, ADAMTS5, ARRDC5, KRTAP19-7, KRTAP19-5, KRTAP19-2, KRTAP19-3,
KRTAP19-6, KRTAP19-4, KRTAP19-1, YJU2, MRPL39, FCGR2B, PRDM15, JAM2, NMNAT2, CHAF1A, PLIN5, LOC285692, UMODL1, MIR155HG, LINC00158, USP46, LNX1-AS1, TMEM165, SH3BP5L, PDCL2, RASL11B, NMU, SSTR5-AS1, SSTR5, FAM3B,
SMARCA5, GUSBP5, LCE1E, UBASH3A, LCE1D, HDGFL2, AFF2, RPL21P44, OSTC, GAR1, GC, CLOCK, FRMD6-AS2, ERVMER34-1, LINC01618, DANCR, SNORA26, MIR4449, RNU6-35P, HERC5, PIGY, HERC6, PYURF, C4orf51, MMAA,
IL15, NOAZFP, FAM13A-AS1, NAP1L5, SPP1, AMBN, RRH, GYPA, UGT2B4, HHIP-AS1, HHIP, FDCSP, ODAM, PCDH18, PITX2, ENPEP, CEP135, ETNPPL, LNX1-AS2, FIP1L1, CFI, CHIC2, GNRHR, UBA6-DT, USP38,
MUC7, UBA6, RPL34, CRACD, TMPRSS11A, MAP2K2, CXCL1, LOC728040, ALB, CXCL5, PF4, PPBP, CXCL6, CXCL8, AFP, DCK, ELMOD2, UCP1, CLGN, CXCL3, PPBPP2, SGMS2, CYP2U1, PKD2, ENAM,
JCHAIN, UTP3, LRIT3, LOC441025, HSP90AB3P, PLRG1, PDE9A, FGG, FGA, SLC25A21, LEF1-AS1, ABCE1, PDGFRA, SULT1B1, GYPE, CABS1, YTHDC1, WDR4, CSN1S1, CSN2, HTN1, STATH, CSN1S2BP, HTN3, PRR27,
LINC01095, LSM6, TBXA2R, CACTIN-AS1, GIPC3, EPHA5-AS1, SEC24B-AS1, DAPK3, MIR637, PPM1K, GK2, NAA11, GSX2, STAP1, OPRPN, PPAT, GPRIN3, PAICS, AASDH, ARL9, TIGD2, TMPRSS11B, TMPRSS11BNL, FTLP10, TMPRSS11GP,
IBSP, NOA1, POLR2B, SPINK2, EPGN, PF4V1, COX18, DMP1, NUDT9, GRSF1, SCOC, SCOC-AS1, TBC1D9, CXCL2, HERC3, HADH, AREG, HSD17B11, SFRP2, RNF175, TLR2, FGB, LRAT, RBM46, TIFA,
FAM241A, AP1AR, POU4F2, TJP3, MATK, APBA3, RAX2, MRPL54, NMRK2, CACTIN, PIP5K1C, SULT1E1, MIR1243, TLE6, GYPB, DOHH, OTUD4, NKX6-1, LINC00616, CSN1S2AP, SLC7A11-AS1, UBXN6, TEKTIP1, HMG20B, MFSD12,
SOWAHB, ARSJ, WDFY3-AS2, EXOC1, CASP6, PLA2G12A, AMH, MIR1227, MIR4321, PLEKHJ1, LOC339622, PAQR3, BMP2K, SLC4A4, TMPRSS11D, NOCT, CDKL2, CXCL10, CXCL9, PPEF2, SDAD1, NAAA, CXCL11, REST, MEPE,
KDR, S1PR4, GNA15, NCLN, DSPP, AFM, SPARCL1, PAPSS1, BTC, EREG, NEUROG2, FREM3, HSD17B13, KLHL8, RCHY1, ODAPH, THAP6, GADD45B, UGT2B11, APP, ATCAY, ART3, LMNB2, TIMM13, ANAPC10,
SPPL2B, LSM7, ANXA2P1, TLE5, LINC01216, STBD1, NUP54, MIR302D, MIR302A, MIR302B, MIR302C, MIR367, LARP7, SCARB2, SMIM24, ZNF554, ZNF555, ZNF556, FZR1, ZNF77, ZNF57, COL15A1, CDS1, SGTA, SLC39A3,
DIRAS1, SLC7A11, SMAD1, THOP1, CCNG2, MRPL1, SEC24B, LOC644145, FRMD6, SETD7, SF3A2, JSRP1, PEAK3, LINGO3, OAZ1, DOT1L, HOPX, TIGD4, LNX1, PRDM8, CENPC, MIR577, UGT8, ANXA3, ZFR2,
USO1, LINC01061, CELF5, RASSF6, ZBTB7A, SNORD37, EEF2, GRIK1-AS2, SNCA-AS1, MMRN1, PARM1, MIR5705, ARL17A, MIR1973, PPP3CA-DT, TMPRSS2, LOC256880, DAPP1, LAMTOR3, DNAJB14, DDIT4L, H2AZ1, NSFP1, MOB1B, TMPRSS9,
TTC29, MIR4451, ZGRF1, MIR4450, SLC2A9, MND1, TRIM2, NDST3, SNORA24, SNHG8, NPNT, SNORD73A, CCNI, SEPTIN11, MTTP, ADH7, CNOT6L, C4orf17, TRMT10A, TRAM1L1, RAB33B, MIR3684, EIF4E, METAP1, PRSS48,
AMTN, LINC00989, AIMP1, CISD2, CSN3, PCAT4, FGF5, SPMAP2L, NPFFR2, LINC01002, G3BP2, SMIM43, PP12613, ANXA5, PIAS4, SLC39A8, WDFY3, LEF1, CTNNA3, RPS3A, ADH1B, FHDC1, IZUMO4, METTL14, CEP170P1,
MGARP, NDUFC1, COL25A1, BDH2, ADH1A, ADH4, PCNAP1, ADH5, MCUB, UGT2A2, LOC100506746, AP3D1, LINC01094, C4orf36, GIMD1, SH3D19, MIR3140, UGT2A3, SLC10A6, HSPA4L, PLK4, ANTXR2, INTU, SLC25A31, ANKRD50,
MIR4453, MIR4453HG, RUFY3, LOC645513, IGFBP7, ARLN, SYT14P1, FABP2, MYOZ2, FAT4, MIR2054, HNRNPDL, ENOPH1, TMEM150C, EXOSC9, CCNA2, LINC00575, HPSE, COQ2, C4orf33, RNF150, BMP3, RASGEF1B, TECRL, EGF,
CENPE, LCE2D, LCE3A, ALPK1, DCHS2, JADE1, FAM47E-STBD1, NUDT6, INTS12, ANKRD17, PRSS12, CXCL13, MOB3A, MFSD8, ABHD18, ADH6, FGF2, TTC7B, SNCA, UGT2A1, SLC9B2, SLC9B1, DSCAM, SPRY1, GAB1,
ELF2, LOC550113, PLAC8, ADAT3, SCAMP4, MIR575, MTHFD2L, LINC01091, MISP, IL21, BBS12, CETN4P, CNN2, PALM, PRKG2, LCE4A, MIR4745, R3HDM4, TIAM1, LCE2A, EDNRA, IL2, PRMT9, MANBA, SMR3A,
CFD, ELANE, RPL34-DT, AZU1, PLPPR3, MIR3187, PTBP1, MED16, TACR3, PRTN3, TLE2, MAD2L1, LINC00499, MRPS18C, HELQ, GPAT3, ABRAXAS1, TMEM131L, LCE1F, SHROOM3, KPRP, FHIP1A, MKNK2, CSNK1G2-AS1, BTBD2,
LOC100507053, SMR3B, BBS7, CXXC4, PDHA2, ARFIP1, TMEM154, NFIC, USP53, FAM13A, COPS4, SEC31A, THAP9, THAP9-AS1, D21S2088E, TNIP3, ARHGAP45, TMEM259, GRIN3B, ABCA7, WDR18, EMCN, BLTP1, STPG2, TMEM184C,
GNA11, MIR548T, NFKB1, GAMT, FAM47E, HCN2, POLRMT, RNF126, FGF22, BSG, PRDM5, PDE5A, SLC10A7, GSTCD, CSNK1G2, UGT2B7, RPS15, C19orf25, APC2, REEP6, PCSK4, ADAMTSL5, DKK2, NDST4, DAZAP1,
SRP72, PGRMC2, MEX3D, MBD3, ABHD17A, DUX4L7, KLF16, TMPRSS11F, OR4F17, EFNA2, FAM174C, MIR4799, LCE2B, PCDH10, C2CD2, ADAD1, ADH1C, SMARCAD1, LCE2C, NDUFS7, MUM1, GZMM, CDC34, TPGS1, CIMAP1D,
MADCAM1, KIT, POLR2E, RNU6-34P, RNU6-33P, LARP1B, PAX5, ATOH1, PLK5, UBE2D3, TBCK, AFF1, ATP5F1D, MIDN, UQCR11, SCFD2, GRIK1
